decreased body height
Rattus norvegicus, Rat Genome Database, Mammalian Phenotype annotations

decreased shoulder to floor distance compared to controls

Identifier: MP:0001255
Synonyms: decreased height; reduced body height; reduced height; short stature
Parent terms: is a abnormal body height; is a decreased body size

Genes whose perturbation gives this phenotype (3):
- Mecp2 (methyl CpG binding protein 2): PMID:27313794
- Cyp27b1 (cytochrome P450, family 27, subfamily b, polypeptide 1): PMID:32231239
- Tmem67 (transmembrane protein 67): PMID:30705305
